Organism: Homo sapiens
Source: miEAA, miRWalk GO mature

microRNAs (39):
hsa-let-7b-5p, hsa-let-7e-5p, hsa-miR-1-3p, hsa-miR-103a-3p, hsa-miR-1226-3p, hsa-miR-124-3p, hsa-miR-1301-3p, hsa-miR-130b-3p, hsa-miR-130b-5p, hsa-miR-132-3p, hsa-miR-146a-5p, hsa-miR-149-5p, hsa-miR-16-5p, hsa-miR-183-5p, hsa-miR-186-5p, hsa-miR-18a-5p, hsa-miR-192-5p, hsa-miR-193b-3p, hsa-miR-196a-5p, hsa-miR-19b-3p, hsa-miR-20a-5p, hsa-miR-21-5p, hsa-miR-215-5p, hsa-miR-222-3p, hsa-miR-24-3p,
hsa-miR-26b-5p, hsa-miR-29a-3p, hsa-miR-30a-5p, hsa-miR-31-5p, hsa-miR-324-3p, hsa-miR-324-5p, hsa-miR-335-5p, hsa-miR-339-5p, hsa-miR-340-5p, hsa-miR-34a-5p, hsa-miR-615-3p, hsa-miR-744-5p, hsa-miR-92a-3p, hsa-miR-93-5p

microRNA set: GO0006297 nucleotide excision repair dna gap filling
